Phenotype: resistance to chemicals: increased (2-deoxy-D-galactose)
Species: Candida albicans SC5314
Database: Candida Genome Database phenotype annotations
Parent terms: is a resistance to chemicals: increased

Genes whose perturbation gives this phenotype (1):
- GAL1 (galactokinase): unspecified, unknown ploidy, classical genetics, increased resistance to 2-deoxy-galactose (2-DG); presumed gal1 mutations PMID:1563045; unspecified, unknown ploidy, classical genetics PMID:1936958
